TBC1D9B
Homo sapiens, miEAA, NPInter mature

microRNAs (31):
hsa-miR-599 hsa-miR-18b-3p hsa-miR-3146 hsa-miR-675-3p hsa-miR-875-3p hsa-miR-3148 hsa-miR-5195-3p hsa-miR-152-3p hsa-miR-323b-3p hsa-miR-4326 hsa-miR-192-3p hsa-miR-4264 hsa-miR-451a hsa-miR-769-3p hsa-miR-153-3p hsa-miR-145-3p hsa-miR-193b-3p hsa-miR-30e-3p hsa-miR-22-3p hsa-miR-214-5p hsa-miR-18a-3p hsa-miR-216b-5p hsa-miR-199b-5p hsa-miR-146b-3p hsa-miR-877-3p
hsa-miR-513a-3p hsa-miR-126-3p hsa-miR-217-5p hsa-miR-3160-3p hsa-miR-144-3p hsa-miR-199a-5p
